TMEM164 (Homo sapiens): relations recorded in MSigDB transcription factor motif sets

TMEM164 has its expression controlled by DDIT3; ETS2; GATA4; LEF1; NR3C1; PITX2; SMAD3; TFCP2; ZNF384.